Organism: Rattus norvegicus
Source: Rat Genome Database disease ontology annotations
Evidence codes: ISO sequence orthology

Genes annotated directly (1):
- Cox8a (cytochrome c oxidase subunit 8A): ISO from OMIM; ISO from ClinVar PMID:25741868

Disease: mitochondrial complex IV deficiency nuclear type 15
A COX deficiency, benign infantile mitochondrial myopathy that has material basis in homozygous mutation in the COX8A gene on chromosome 11q13.1.
Identifier: DOID:0070500
Synonyms: COX8A-RELATED CONDITION; MC4DN15; MCDN15
Parent terms: is a autosomal recessive disease; is a COX deficiency, benign infantile mitochondrial myopathy
